Progressive neurologic deterioration
Homo sapiens, Enrichr library DisGeNET

Set type: genes associated with a disease
Resource: https://www.disgenet.org

Genes (23):
GBA1 UCP2 HEPACAM NAGLU HNF4A GCH1 NHLRC1 SYNJ1 ITM2B PTS LMNB1 QDPR CTNS HNF1A ADSL RRM2B HSD17B10 TINF2 EPM2A ABCC8 IDUA PDGFRB KCNJ11
